Organism: Homo sapiens
Source: Enrichr library BioPlex 2017
Set type: proteins that physically interact with the named protein or belong to its complex
Resource: http://bioplex.hms.harvard.edu/

Genes (22):
- AVP (arginine vasopressin)
- BMERB1 (bMERB domain containing 1)
- CIMIP4 (ciliary microtubule inner protein 4)
- CLDN10 (claudin 10)
- CNN2 (calponin 2)
- DPH3 (diphthamide biosynthesis 3)
- EXT2 (exostosin glycosyltransferase 2)
- FAM219A (family with sequence similarity 219 member A)
- GAST (gastrin)
- GPR37 (G protein-coupled receptor 37)
- HLA-DQB2 (major histocompatibility complex, class II, DQ beta 2)
- MAPK8 (mitogen-activated protein kinase 8)
- MRM1 (mitochondrial rRNA methyltransferase 1)
- P2RX1 (purinergic receptor P2X 1)
- PLA2G10 (phospholipase A2 group X)
- POU2AF1 (POU class 2 homeobox associating factor 1)
- QKI (QKI, KH domain containing RNA binding)
- RAB5A (RAB5A, member RAS oncogene family)
- RAB7B (RAB7B, member RAS oncogene family)
- REG4 (regenerating family member 4)
- TOB1 (transducer of ERBB2, 1)
- VPS26B (VPS26 retromer complex component B)

Gene set: ATE1
